GO term: propionyl-CoA metabolic process
Species: Canis lupus familiaris
Database: Gene Ontology annotations
Description: The chemical reactions and pathways involving propionyl-CoA.
Identifier: GO:1902858
Synonyms: propionyl-CoA metabolism
Parent terms: is a fatty-acyl-CoA metabolic process
Child terms with annotated genes: propionyl-CoA catabolic process (3); propionyl-CoA biosynthetic process (1)
Aspect: biological process
Evidence codes: IEA electronic annotation

Genes annotated directly (2):
- NUDT19 (nudix hydrolase 19): involved in, IEA
- NUDT7 (nudix hydrolase 7): involved in, IEA

Further genes annotated to more specific terms (3):
ACAT1, MMUT, NUDT8
